Organism: Homo sapiens
Source: miEAA, miRTarBase mature

microRNAs (9):
hsa-miR-26b-5p, hsa-miR-1226-3p, hsa-miR-140-3p, hsa-miR-4735-5p, hsa-miR-6832-3p, hsa-miR-576-5p, hsa-miR-4263, hsa-miR-148b-3p, hsa-miR-4640-3p

microRNA set: ATP6AP2
